Organism: Homo sapiens
Source: GenCC gene-disease validity submissions

Genes (1):
- NGF (nerve growth factor): strong (autosomal recessive, Labcorp Genetics (formerly Invitae)) PMID:14976160 PMID:19038341; limited (autosomal dominant, Labcorp Genetics (formerly Invitae)) PMID:18420729 PMID:19183217; supportive (autosomal recessive, Orphanet) PMID:14976160; strong (autosomal recessive, PanelApp Australia) PMID:14976160 PMID:20978020

Disease: hereditary sensory and autonomic neuropathy type 5
Identifier: MONDO:0012092
